# phosphatidylinositol-3,4,5-trisphosphate 5-phosphatase activity

Organism: Xenopus laevis
Source: Gene Ontology annotations
Aspect: molecular function
Evidence codes: IEA electronic annotation

1,2-diacyl-sn-glycero-3-phospho-(1D-myo-inositol-3,4,5-trisphosphate) + H2O = 1,2-diacyl-sn-glycero-3-phospho-(1D-myo-inositol-3,4-bisphosphate) + phosphate.

Genes annotated directly: enables, IEA (6):
- inppl1b.L (inositol polyphosphate phosphatase-like 1B L homeolog)
- inppl1a.L (inositol polyphosphate phosphatase-like 1a L homeolog)
- ocrl.L (oculocerebrorenal syndrome of Lowe L homeolog)
- ocrl.S (oculocerebrorenal syndrome of Lowe S homeolog)
- inpp5d.L (inositol polyphosphate-5-phosphatase D L homeolog)
- inpp5d.S (inositol polyphosphate-5-phosphatase D S homeolog)

Identifier: GO:0034485
Parent terms: is a phosphatidylinositol trisphosphate phosphatase activity; is a phosphatidylinositol phosphate 5-phosphatase activity
